Organism: Schizosaccharomyces pombe
Source: PomBase single-locus phenotype annotations

Genes whose perturbation gives this phenotype (27):
- mcs4 (response regulator Mcs4): mcs4delta (deletion, transcript expression level) PMID:9136929; mcs4delta (deletion, transcript expression level) PMID:10940030; mcs4delta (deletion, transcript expression level) PMID:9974219
- prr1 (stress-responsive DNA-binding transcription factor Prr1): prr1delta (deletion, transcript expression level) PMID:10348908; prr1delta (deletion, transcript expression level) PMID:22344694; prr1delta (deletion, transcript expression level) PMID:20919928
- ntp1 (alpha,alpha-trehalase Ntp1): ntp1-CRE-like-promoter (fusion_or_chimera, Not assayed or wild type, transcript expression level) PMID:12855726
- mak1 (phosphorelay sensor kinase Mak1): mak1::ura4 (disruption, Null, transcript expression level) PMID:11179424
- pcr1 (DNA-binding transcription factor Pcr1): pcr1delta (deletion, transcript expression level) PMID:12855726
- hba1 (Ran GTPase-binding protein Hba1): hba1delta (deletion, transcript expression level) PMID:22344694
- trm112 (methyltransferase complex regulatory subunit Trm112): trm112delta (deletion, transcript expression level) PMID:26567340
- mak3 (phosphorelay sensor kinase Mak3): mak3::kanR (disruption, Null, transcript expression level) PMID:11179424
- mak2 (phosphorelay sensor kinase Mak2): mak2::LEU2 (disruption, Null, transcript expression level) PMID:11179424
- pin1 (peptidyl-prolyl cis-trans isomerase Pin1): pin1delta (deletion, cell growth assay) PMID:33410907
- sty1 (mitogen-activated protein kinase Sty1): sty1delta (deletion, transcript expression level) PMID:12855726; sty1delta (deletion, transcript expression level) PMID:16141205; sty1delta (deletion, transcript expression level) PMID:16603158; 5 more
- csx1 (RNA-binding protein Csx1): csx1delta (deletion, cell growth assay) PMID:14633985; csx1delta (deletion, transcript expression level) PMID:17612531
- coq7 (ubiquinone biosynthesis protein Coq7): coq7delta (deletion, transcript expression level) PMID:18808426
- atf1 (Atf-CREB family transcription factor Atf1): atf1-7M (amino_acid_mutation, Not assayed or wild type, transcript expression level) PMID:28652406; atf1-bZIP (partial_amino_acid_deletion, Not assayed or wild type, transcript expression level) PMID:25122751; atf1-10M (amino_acid_mutation, Overexpression, transcript expression level) PMID:28652406; 6 more
- elp3 (elongator complex histone acetyltransferase subunit Elp3): elp3delta (deletion, transcript expression level) PMID:23874237
- wis1 (mitogen-activated protein kinase kinase Wis1): wis1delta (deletion, transcript expression level) PMID:12359231; wis1delta (deletion, transcript expression level) PMID:9974219; wis1-K349R (amino_acid_mutation, Not assayed or wild type, transcript expression level) PMID:9718372; 1 more
- upf1 (ATP-dependent RNA helicase Upf1): upf1delta (deletion, transcript expression level) PMID:16914721
- pap1 (DNA-binding transcription factor, oxidative stress-responsive Pap1/Caf3): pap1delta (deletion, transcript expression level) PMID:10348908; pap1delta (deletion, transcript expression level) PMID:18235227; pap1delta (deletion, transcript expression level) PMID:12855726; 10 more
- cyc1 (cytochrome c): cyc1delta (deletion, transcript expression level) PMID:18808426
- lkh1 (dual-specificity): lkh1delta (deletion, transcript expression level) PMID:17612531
- win1 (MAP kinase kinase kinase Win1): win1-1 (unknown, Not assayed or wild type, transcript expression level) PMID:9450957
- gcn5 (SAGA complex histone acetyltransferase catalytic subunit Gcn5): gcn5delta (deletion, transcript expression level) PMID:23874237
- dps1 (decaprenyl diphosphate synthase subunit Dps1): dps1delta (deletion, transcript expression level) PMID:18808426
- wis4 (MAP kinase kinase kinase Wis4): wis4delta (deletion, transcript expression level) PMID:9974219; wis4delta (deletion, transcript expression level) PMID:9450957
- coq8 (protein kinase COQ8): coq8delta (deletion, transcript expression level) PMID:18808426
- trm9 (tRNA (uridine) methyltransferase trm9): trm9delta (deletion, transcript expression level) PMID:26567340
- dlp1 (decaprenyl diphosphate synthase subunit 2 Dlp1): dlp1delta (deletion, transcript expression level) PMID:18808426

Phenotype: decreased RNA level during cellular response to hydrogen peroxide
A cell phenotype observed in the vegetative growth phase of the life cycle in which the amount of RNA measured in a cell during a cellular response to hydrogen peroxide is lower than normal. Total RNA or a specific RNA may be affected.
Identifier: FYPO:0001116
Synonyms: decreased RNA level during cellular response to H2O2; decreased RNA level during cellular response to hydrogen peroxide during vegetative growth; decreased transcript level during cellular response to hydrogen peroxide; reduced RNA level during cellular response to hydrogen peroxide
Parent terms: is a decreased RNA level during vegetative growth
Child terms with annotated genes: RNA absent from cell during cellular response to hydrogen peroxide (4)
